Organism: Homo sapiens
Source: Enrichr library Rare Diseases AutoRIF Gene Lists
Set type: genes associated with a disease
Resource: https://amp.pharm.mssm.edu/geneshot/

Genes (14):
- ARFGEF2 (ARF guanine nucleotide exchange factor 2)
- ARHGAP4 (Rho GTPase activating protein 4)
- ATR (ATR checkpoint kinase)
- AVPR2 (arginine vasopressin receptor 2)
- FANCC (FA complementation group C)
- FLNA (filamin A)
- FOXL2 (forkhead box L2)
- L1CAM (L1 cell adhesion molecule)
- MOS (MOS proto-oncogene, serine/threonine kinase)
- NFIA (nuclear factor I A)
- PTCH1 (patched 1)
- SHOX (SHOX homeobox)
- ZIC1 (Zic family zinc finger 1)
- ZIC4 (Zic family zinc finger 4)

Gene set: BOR-Duane hydrocephalus contiguous gene syndrome
